positive regulation of multicellular organism growth
Canis lupus familiaris, Gene Ontology annotations

Any process that activates or increases the frequency, rate or extent of growth of an organism to reach its usual body size.

Identifier: GO:0040018
Synonyms: positive regulation of body growth; positive regulation of body size
Parent terms: is a regulation of multicellular organism growth; is a positive regulation of developmental growth; is a positive regulation of multicellular organismal process
Regulates: positively regulates multicellular organism growth
Aspect: biological process
Evidence codes: IEA electronic annotation

Genes annotated directly: involved in, IEA (7):
SH3PXD2B, EZR, GHRHR, VIL1, SMO, GHR, PLS1
